microRNA set: MED9
Species: Homo sapiens
Database: miEAA, miRTarBase mature

microRNAs (2):
- hsa-miR-21-5p
- hsa-miR-26b-5p
